Kinase: EPHA7 (EPH receptor A7)
Organism: Homo sapiens
Source: PTMsigDB
Category: kinase substrate sites from in vitro kinase-to-phosphosite screens

Substrates and sites (45):
- PRMT1 (protein arginine methyltransferase 1): Y175
- LDHB (lactate dehydrogenase B): Y240
- TLN1 (talin 1): Y127
- LMNA (lamin A/C): Y45
- HNRNPR (heterogeneous nuclear ribonucleoprotein R): Y431
- YBX1 (Y-box binding protein 1): Y162
- USO1 (USO1 vesicle transport factor): Y655
- PPFIBP1 (PPFIB scaffold protein 1): Y798
- MSH2 (mutS homolog 2): Y172
- EPHA7 (EPH receptor A7): Y603; Y609; Y786
- EDC3 (enhancer of mRNA decapping 3): Y225
- MCM5 (minichromosome maintenance complex component 5): Y11
- AIP (AHR interacting HSP90 co-chaperone): Y203
- DSTN (destrin, actin depolymerizing factor): Y85
- SAP30BP (SAP30 binding protein): Y149
- DPYSL2 (dihydropyrimidinase like 2): Y499
- PLEC (plectin): Y3225
- PRKDC (protein kinase, DNA-activated, catalytic subunit): Y4046
- STK4 (serine/threonine kinase 4): Y433
- EEF1AKMT4 (EEF1A lysine methyltransferase 4): Y25
- HDLBP (high density lipoprotein binding protein): Y358
- CDC5L (cell division cycle 5 like): Y511
- Q9UN81: Y52
- ERC1 (ELKS/RAB6-interacting/CAST family member 1): Y963
- TJP1 (tight junction protein 1): Y986; Y669
- BAIAP2L1 (BAR/IMD domain containing adaptor protein 2 like 1): Y163
- EML4 (EMAP like 4): Y226
- TBL1XR1 (TBL1X/Y related 1): Y446
- Q6ZSR9: Y28
- NOAZFP (nucleolar atypical zinc finger): Y315
- RBM17 (RNA binding motif protein 17): Y214
- ATG2B (autophagy related 2B): Y264
- ARHGAP12 (Rho GTPase activating protein 12): Y63
- DYNC1LI2 (dynein cytoplasmic 1 light intermediate chain 2): Y107
- OTUD4 (OTU deubiquitinase 4): Y373
- LPP (LIM domain containing preferred translocation partner in lipoma): Y317; Y297
- NBN (nibrin): Y679
- GBE1 (1,4-alpha-glucan branching enzyme 1): Y200
- PPP5C (protein phosphatase 5 catalytic subunit): Y119
- CDK5RAP2 (CDK5 regulatory subunit associated protein 2): Y369
- GOT1 (glutamic-oxaloacetic transaminase 1): Y243
- SHMT2 (serine hydroxymethyltransferase 2): Y207
- SUGT1 (SGT1 assembly cochaperone of MIS12 kinetochore complex): Y251
- SLC39A10 (solute carrier family 39 member 10): Y596
- PGRMC2 (progesterone receptor membrane component 2): Y210
